Organism: Homo sapiens
Source: ChEA3 tissue library, urinary
Content: genes co-expressed with the factor in samples of this tissue

Co-expressed genes (300):
ASB18, PRR23C, ZNF829, BEND2, GRM6, ZBTB8B, CRX, MORN3, NLRP12, FBXO48, CA6, IARS2P1, CIMIP5, SLC19A4P, DAND5, IZUMO2, P2RX5-TAX1BP3, CCDC27, HAMP, OTUD6A, RP11-77H9.1, ADGRD2, ZNF843, RP11-44F14.1, C1orf167,
RP11-809N15.3, ZNF382, UQCRHL, RP11-310N16.1, ZNF70, ZBTB8A, ABHD1, WDR31, ZNF793, ZNF169, FAM227A, ZNF674, CTRC, THAP6, MTND2P12, CTD-3006G17.2, OPRD1, ZNF716, CFAP97D1, CCDC158, FAM221A, TCEANC2, CCL16, ZNF99, SAG,
AC105339.1, HOATZ, ZNF726, RP11-1016B18.1, AP4S1, PCDHA9, AL354828.1, OR7D2, ZNF556, GFI1B, AGBL4, GPR82, TBC1D27P, PTGES3L, RBM22P2, SLC5A5, CTD-2521M24.4, MS4A10, SPATA21, BRDT, TLCD2, RAD51D, RP11-586D19.1, DNAJC5B, RP11-270M14.1,
AMD1P4, TSLIG3C, TMEM239, ZNF835, CEACAM8, CIBAR1P2, DRAXIN, FLJ42102, C3orf62, RP11-820K3.3, LRRD1, CIROZ, RP11-483G21.3, ZBTB25, MTND1P10, RP11-286N22.8, FRRS1L, DMBT1L1, BCAS4, C5AR2, MRPS17P1, SPP2, TCEANC, AP006285.1, AP006285.2,
DNAAF1, AC083899.1, FCAR, PSPN, FCRL2, PRR27, TCF23, MYCBPAP, KCNA7, RP3-499B10.3, CASP16P, LETM2, C2orf81, MPLKIP, CFAP107, ZNF431, ZNF273, TERB1, KIR3DX1, PRAM1, HINFP, CA5A, GTF2IP11, CCDC38, AC111200.2,
ZNF568, AC016712.1, OR51E2, RP11-570L14.1, PABIR3, SLC36A3, PMCHL1, IZUMO1, FAAP24, STMND1, CTD-2206N4.4, GABPB2, STKLD1, DRC8, ART3, RPS6P20, ASZ1, DZANK1, EFCAB11, DDX50P1, IRGM, DNAAF6, CD300LG, ZNF383, ZNF713,
GPR12, MTO1, TAF8, SLC13A5, C1orf141, SVOP, RP11-444E17.6, SPATA31C1, RP11-805L22.2, RP11-266L9.1, AF111168.1, RP5-859M6.1, IL40, NUP210L, MPIG6B, SCAI, DUSP28, CDHR4, CHST12, CNBD2, IL12RB1, KLHL33, ZNF639, LRRC37A5P, LRTOMT,
CSF2RA, DHODH, TLCD3B, VENTXP4, AGO3, GMEB1, COX18, SEPTIN14, RP11-229P13.2, ZNF557, IHO1, PAAF1, DFFB, AKR1D1, HAUS3, RP11-390M11.1, TMEM68, BCL2L14, MOGAT3, USHBP1, ZNF620, AL360294.1, WFDC8, YWHAQP5, SLC24A4,
MTPAP, KCTD19, STRC, NKAP, RP11-386I23.1, PSMD10P2, RPS6KA5, EIF3EP2, TRIM73, CTD-3105H18.14, RP11-307A17.2, C17orf75, ZNF891, RP5-961K14.2, IDO2, WDR97, NEK5, ATP1B4, SLC26A8, RP4-701O16.5, COX6B2, TRAPPC2, ELOCP33, HMGB1P8, MDS2,
POLN, LRRC34, RP1-34L19.1, NPFFR1, TYW5, ZNF483, TMEM266, ZNF766, RP11-111M22.2, DNAL1, TMEM192, SPN, PLA2G2C, PDE12, LAT2, PLEKHD1, LIPT1, RASGRP3, RNFT2, UBXN2A, RP1-217P22.2, AACS, CABP4, ZNF506, HEMK1,
ZC3H12D, BNIP3P28, IRGQ, ZNF90P3, CYP2B7P, RPP14, CEP43, PRLHR, PDILT, ZNF445, AP1M1, ZNF8, NME6, ZDHHC24, A1BG, TRPC5, ARHGAP42P4, PCBD2, TRIM72, MITD1, SV2C, MTND4P30, FAM9C, SLC35E3, CTC-539A10.7,
PUS10, XPNPEP3, LGSN, NIM1K, TRUB2, ATP6V0A2, ISLR2, GOSR1, ZIM3, RNF115, RSPH10B2, ABCB9, LPO, RP13-130D24.1, PDCD6IPP2, AC074019.2, CTCFL, PRSS40A, METTL21A, ZNF774, ZNF599, RP11-266I3.1, LRIG2, RILPL1, FBXL18

Transcription factor: ZNF492 (zinc finger protein 492)
